Organism: Homo sapiens
Source: Harmonizome dataset TISSUES Curated Tissue Protein Expression Evidence Scores
Set type: tissue
Association: protein-tissue associations by integrating evidence from manual literature curation
Measurement: association by literature curation

Genes (43):
- VSIG10 (V-set and immunoglobulin domain containing 10)
- RNF20 (ring finger protein 20)
- HHLA2 (HHLA2 member of B7 family)
- FAM13A (family with sequence similarity 13 member A)
- TM4SF20 (transmembrane 4 L six family member 20)
- PID1 (phosphotyrosine interaction domain containing 1)
- FAM111A (FAM111 trypsin like peptidase A)
- CREB3L3 (cAMP responsive element binding protein 3 like 3)
- PEX26 (peroxisomal biogenesis factor 26)
- BANK1 (B cell scaffold protein with ankyrin repeats 1)
- COG4 (component of oligomeric golgi complex 4)
- CIDEB (cell death inducing DFFA like effector b)
- TERF2IP (TERF2 interacting protein)
- CDHR3 (cadherin related family member 3)
- POF1B (POF1B actin binding protein)
- SLITRK6 (SLIT and NTRK like family member 6)
- PLA2G2A (phospholipase A2 group IIA)
- DHX35 (DEAH-box helicase 35)
- C14orf119 (chromosome 14 open reading frame 119)
- SP110 (SP110 nuclear body protein)
- PAG1 (phosphoprotein membrane anchor with glycosphingolipid microdomains 1)
- TMIGD1 (transmembrane and immunoglobulin domain containing 1)
- MAGI3 (membrane associated guanylate kinase, WW and PDZ domain containing 3)
- TTC38 (tetratricopeptide repeat domain 38)
- MLLT6 (MLLT6, PHD finger containing)
- METTL25 (methyltransferase like 25)
- HCK (HCK proto-oncogene, Src family tyrosine kinase)
- CHN2 (chimerin 2)
- VIRMA (vir like m6A methyltransferase associated)
- CDC42EP4 (CDC42 effector protein 4)
- TMEM260 (transmembrane protein 260)
- SUSD2 (sushi domain containing 2)
- HKDC1 (hexokinase domain containing 1)
- PPP4R3A (protein phosphatase 4 regulatory subunit 3A)
- MFN1 (mitofusin 1)
- YTHDF1 (YTH N6-methyladenosine RNA binding protein F1)
- MARCHF1 (membrane associated ring-CH-type finger 1)
- VPS35 (VPS35 retromer complex component)
- B3GNT6 (UDP-GlcNAc:betaGal beta-1,3-N-acetylglucosaminyltransferase 6)
- DENND1C (DENN domain containing 1C)
- SLC13A1 (solute carrier family 13 member 1)
- NABP1 (nucleic acid binding protein 1)
- DCAF10 (DDB1 and CUL4 associated factor 10)

Gene list: ileal mucosa
